PMC7940623-41467 2021 21725 MOESM11 ESM.xlsx-Extended Data Table 9 regulons-STAT3 Extended STAT3
Homo sapiens, Enrichr library Rummagene transcription factors

Study: PMC7940623
Set type: gene sets mined from supplementary tables of open-access papers
Resource: https://rummagene.com/

Genes (28):
TRPM3, SH3PXD2A, POLR2A, MYSM1, DIDO1, DDX20, PPFIA1, TRIM25, LRRC1, BEND4, MAFK, N4BP1, GAS7, IPO8, BAG6, KDM5B, SYNCRIP, ZNF827, SF3A1, EPB41L3, SLC45A3, PTPN12, RAI2, RASSF5, ZNF775,
TTBK2, SPECC1L, LARS2
